Organism: Caenorhabditis elegans
Source: Gene Ontology annotations (part 4 of 4)
Aspect: molecular function
Further genes annotated only to more specific terms: 986
Evidence codes: IPI physical interaction; ISS sequence or structural similarity

Genes annotated directly, continued:
- ceh-6: enables, IPI with wdr-5.1 PMID:25124442
- eat-17: enables, IPI with rab-6.2 PMID:23792950
- unc-97: enables, IPI with rsu-1 PMID:14704431; IPI with rsu-1 PMID:19123269
- cit-1.1: enables, IPI with pie-1 PMID:18202370
- vpr-1: enables, IPI with F26E4.2 PMID:14704431; IPI with vab-1 PMID:18555774; IPI with F26E4.2 PMID:19123269
- rip-1: enables, IPI with rfs-1 PMID:19123269; IPI with rfs-1 PMID:26186187
- cand-1 (Cullin-associated NEDD8-dissociated protein 1): enables, IPI with cul-1 PMID:20659444; IPI with cul-2 PMID:20659444; IPI with cul-3 PMID:20659444; IPI with cul-4 PMID:20659444; 2 more
- zen-4: enables, IPI with cyk-4 PMID:11782313
- rpsa-1: enables, IPI with rps-21 PMID:14704431
- zip-9: enables, IPI with cebp-2 PMID:23661758
- ced-1: enables, IPI with ced-6 PMID:11729193; IPI with ttr-52 PMID:22713871
- sedl-1: enables, IPI with trpp-5 PMID:11731503; IPI with trpp-5 PMID:19123269
- nhr-91: enables, IPI with syd-9 PMID:14704431; IPI with ifbp-1 PMID:14704431; IPI with syd-9 PMID:19123269; IPI with ifbp-1 PMID:19123269; 1 more
- age-1: enables, IPI with aap-1 PMID:12393910
- his-42: enables, IPI with hpl-2 PMID:23028351
- mec-3 (Mechanosensory protein 3): enables, IPI with ldb-1 PMID:10993673
- rpn-11: enables, IPI with rpn-8 PMID:11559592; IPI with rpn-9 PMID:11559592; IPI with rpn-11 PMID:11559592; IPI with rpn-8 PMID:11731503
- fntb-1: enables, IPI with fnta-1 PMID:11731503; IPI with fnta-1 PMID:19123269
- aak-2: enables, IPI with aakb-2 PMID:19123269
- ufd-2 (Ubiquitin conjugation factor E4 ufd-2): enables, IPI with F49C12.9 PMID:19123269
- lin-35: enables, IPI with efl-1 PMID:11463372; IPI with dpl-1 PMID:11463372; IPI with lin-53 PMID:9875852
- mog-4 (putative pre-mRNA-splicing factor ATP-dependent RNA helicase mog-4): enables, IPI with mog-1 PMID:12088146; IPI with mep-1 PMID:12088146
- nhr-69: enables, IPI with ifbp-1 PMID:14704431; IPI with ifbp-1 PMID:19123269
- crn-1: enables, IPI with cps-6 PMID:12840007
- nrde-2: enables, IPI with nrde-3 PMID:20543824
- mab-10: enables, IPI with sorb-1 PMID:19447967; IPI with sorb-1 PMID:23549480
- pkc-3: enables, IPI with num-1 (occurs in plasma membrane) PMID:11134024; IPI with num-1 PMID:11134024; IPI with num-1 (occurs in plasma membrane) PMID:11134025; IPI with num-1 PMID:11134025; 7 more
- Y56A3A.7: enables, IPI with ifb-2 PMID:19123269; IPI with ifb-1 PMID:19123269
- pas-4: enables, IPI with pas-5 PMID:11559592
- cdd-2: enables, IPI with rpb-8 PMID:14704431; IPI with rpb-8 PMID:19123269
- T14G10.8: enables, IPI with ife-3 PMID:19123269; IPI with ife-3 PMID:31147388
- spd-5: enables, IPI with rsa-1 PMID:17218259; IPI with plk-1 PMID:25977552; IPI with spd-2 PMID:25977552
- snr-4 (putative small nuclear ribonucleoprotein Sm D2): enables, IPI with snr-5 PMID:11731503; IPI with snr-5 PMID:14704431; IPI with snr-5 PMID:19123269
- efn-4: enables, IPI with lad-2 PMID:26903502
- gcs-1: enables, IPI with gclm-1 PMID:14704431
- lim-9: enables, IPI with cpna-1 PMID:23283987
- skr-1: enables, IPI with sel-10 PMID:10615043; IPI with sel-10 PMID:11731503; IPI with sel-10 PMID:14704431; IPI with fsn-1 PMID:15208641; 11 more
- stam-1: enables, IPI with lov-1 PMID:17581863
- ced-4: enables, IPI with mac-1 PMID:10101135; IPI with fem-1 PMID:10764728; IPI with ced-9 (occurs in perinuclear region of cytoplasm) PMID:10846174; IPI with ced-9 PMID:11027303; 13 more
- tofu-6: enables, IPI with pid-3 (occurs in P granule) PMID:19123269; IPI with ife-3 (occurs in P granule) PMID:31147388; IPI with pid-3 (occurs in P granule) PMID:31147388; IPI with ife-3 PMID:31216475; 3 more
- pqm-1: enables, IPI with ceh-60 PMID:30956009
- tax-6 (Serine/threonine-protein phosphatase 2B catalytic subunit): enables, IPI with rcan-1 PMID:14704431; IPI with kin-29 PMID:17113567; IPI with rcan-1 PMID:19123269; IPI with arrd-17 PMID:22300764; 1 more
- ain-1: enables, IPI with lgg-1 PMID:23619095
- plx-1: enables, IPI with smp-1 PMID:11959816
- nhr-22: enables, IPI with gpa-7 PMID:18629017
- nfyb-1: enables, IPI with nfyc-1 PMID:17574230
- fos-1: enables, IPI with jun-1 PMID:23661758; IPI with jun-1 PMID:23791784
- syp-4: enables, IPI with syp-3 PMID:21840865
- tbc-8: enables, IPI with ric-19 PMID:22654674; IPI with rund-1 PMID:24698274
- F49C12.9: enables, IPI with ufd-2 PMID:19123269
- slo-1 (BK channel;Calcium-activated potassium channel slo-1): enables, IPI with bkip-1 PMID:21148004
- cebp-1: enables, IPI with zip-4 PMID:23661758; IPI with nipi-3 PMID:27927209; IPI with ima-3 PMID:31417366
- atg-16.2: enables, IPI with atg-16.1 PMID:24185444; IPI with atg-5 PMID:24185444
- idpp-12: enables, IPI with sgt-1 PMID:19123269
- dli-1: enables, IPI with zyg-12 PMID:19635841
- nhr-114 (Nuclear hormone receptor 114): enables, IPI with gpa-13 PMID:18629017
- san-1 (BUB1 N-terminal domain-containing protein): enables, IPI with bub-3 PMID:14704431; IPI with bub-3 PMID:19123269
- picc-1: enables, IPI with pac-1 PMID:25938815; IPI with jac-1 PMID:25938815
- brd-1: enables, IPI with brc-1 PMID:14711411; IPI with smo-1 PMID:14711411; IPI with ubc-9 PMID:14711411; IPI with rad-51 PMID:14711411; 1 more
- dsh-2: enables, IPI with axl-1 PMID:17601533
- tdp-1 (Tar DNA-binding protein homolog 1): enables, IPI with sup-46 PMID:14704431; IPI with hpl-2 PMID:29760282
- mom-4: enables, IPI with tap-1 PMID:10391246; IPI with tap-1 PMID:11323434
- ubxn-5: enables, IPI with cdc-48.1 PMID:20977550; IPI with cdc-48.2 PMID:20977550
- cpl-1: enables, IPI with lit-1 PMID:26780296
- sem-5: enables, IPI with UniProtKB:Q62245 PMID:14978303
- rmif-2: enables, IPI with rmh-1 PMID:34252074
- aptf-3: enables, IPI with aptf-2 PMID:19123269; IPI with aptf-2 PMID:23791784
- prx-5: enables, IPI with magi-1 PMID:21110867; IPI with dlg-1 PMID:21110867
- drh-1: enables, IPI with dcr-1 PMID:16439208; IPI with dcr-1 PMID:22179787
- ife-2 (Eukaryotic translation initiation factor 4E-2): enables, IPI with mxt-1 PMID:14704431; IPI with mxt-1 PMID:19123269
- nhr-17: enables, IPI with nhr-47 PMID:19123269; IPI with nhr-47 PMID:23791784
- let-60: enables, IPI with soc-2 PMID:9674433
- zip-2: enables, IPI with atf-2 PMID:23661758; IPI with cebp-2 PMID:23661758; IPI with cebp-2 PMID:23791784
- gldi-4: enables, IPI with sorb-1 PMID:19447967; IPI with sorb-1 PMID:23549480
- tsp-14: enables, IPI with sma-6 PMID:25978409; IPI with tsp-21 PMID:25978409
- allo-1: enables, IPI with trpp-3 PMID:14704431; IPI with ikke-1 PMID:29255173; IPI with lgg-1 PMID:29255173
- Y53F4B.11: enables, IPI with arrd-24 PMID:14704431; IPI with arrd-24 PMID:19123269
- pfkb-1.1 (6-phosphofructo-2-kinase domain-containing protein): enables, IPI with lelo-1 PMID:19123269; IPI with Y43F8B.2 PMID:19123269
- teg-1: enables, IPI with uaf-1 PMID:22275078
- daf-1: enables, IPI with hsp-90 PMID:14992718
- lmn-1: enables, IPI with lem-2 (occurs in nucleus; occurs in chromatin) PMID:12684533; IPI with unc-84 PMID:25057012
- utp-14: enables, IPI with rnf-1 PMID:14704431; IPI with rnf-1 PMID:19123269
- crmb-1 (Serine/threonine-protein kinase): enables, IPI with crim-1 PMID:14704431; IPI with abu-10 PMID:14704431; IPI with crim-1 PMID:19123269; IPI with abu-10 PMID:19123269
- sut-2: enables, IPI with zyg-12 PMID:19273536
- zyg-11: enables, IPI with cul-2 PMID:17304241; IPI with elc-1 PMID:17304241; IPI with cul-2 PMID:17609115
- rab-6.2: enables, IPI with vps-52 PMID:21613545; IPI with lin-10 (occurs in neuron) PMID:22213799; IPI with eat-17 PMID:23792950
- mppa-1: enables, IPI with mppb-1 PMID:16788047
- epg-6 (Ectopic P granules protein 6): enables, IPI with atg-2 PMID:21802374
- lect-2: enables, IPI with sax-7 PMID:27705746
- rsp-3 (putative splicing factor, arginine/serine-rich 3): enables, IPI with spk-1 PMID:11091073
- vab-19: enables, IPI with eps-8 PMID:18833327
- cutl-19: enables, IPI with vps-52 PMID:21613545; IPI with vps-51 PMID:21613545
- sup-46: enables, IPI with tdp-1 PMID:14704431; IPI with hrpk-1 PMID:14704431; IPI with hrpk-1 PMID:19123269; IPI with nova-1 PMID:19123269
- vet-6: enables, IPI with scrm-1 PMID:14992718
- hcp-2: enables, IPI with cls-2, hcp-1 PMID:15854912
- cdk-2: enables, IPI with cye-1 PMID:22102824
- nhr-111: enables, IPI with gad-1 PMID:14704431; IPI with gst-19 PMID:14704431; IPI with rpa-2 PMID:14704431; IPI with hrpc-1 PMID:14704431; 4 more
- uaf-1 (Splicing factor U2AF 65 kDa subunit): enables, IPI with teg-1 PMID:22275078
- let-99: enables, IPI with par-1 PMID:17761536
- fubl-1: enables, IPI with gopc-1 PMID:14704431; IPI with gopc-1 PMID:19123269
- tbx-39: enables, IPI with Y57A10B.6 PMID:19123269
- spe-4: enables, IPI with zipt-7.1 PMID:29879108
- gst-23: enables, IPI with gst-1 PMID:14704431; IPI with gst-1 PMID:19123269
- fbxa-167: enables, IPI with skr-20 PMID:19123269
- pak-1: enables, IPI with ced-10 PMID:8824291; IPI with cdc-42 PMID:8824291
- tir-1: enables, IPI with R53.4 PMID:15625192
- cpb-1: enables, IPI with fbf-1 PMID:11040214
- capg-2: enables, IPI with kle-2 PMID:19119011
- pph-4.1: enables, IPI with ppfr-4 PMID:14704431; IPI with mei-1 PMID:19087961
- mog-2: enables, IPI with rnp-3 PMID:21504747
- exc-6 (Excretory canal abnormal protein 6): enables, IPI with sorb-1 PMID:19447967; IPI with sorb-1 PMID:23549480
- sep-1: enables, IPI with ify-1 PMID:12498686; IPI with ify-1 PMID:23578927; IPI with ify-1 PMID:27249343; IPI with ify-1 PMID:28263324
- his-13: enables, IPI with hpl-2 PMID:23028351
- sup-17: enables, IPI with tsp-14, tsp-12 PMID:28068334
- car-1: enables, IPI with oma-1 PMID:25261697
- F42G2.5: enables, IPI with rrc-1 PMID:19447967; IPI with rrc-1 PMID:23549480
- mnr-1: enables, IPI with sax-7 PMID:24120131; IPI with sax-7 PMID:24120132
- col-129: enables, IPI with let-756 (occurs in Golgi apparatus) PMID:16672054
- gmn-1 (Geminin homolog): enables, IPI with cdt-1 PMID:15811859
- idpp-3: enables, IPI with sorb-1 PMID:19447967; IPI with sorb-1 PMID:23549480
- ciao-2B: enables, IPI with ciao-1 PMID:11731503; IPI with ciao-1 PMID:19123269
- vps-45: enables, IPI with rabs-5 PMID:17235359; IPI with syx-16 PMID:17235359
- F46G10.1: enables, IPI with slfl-5 PMID:14704431; IPI with slfl-5 PMID:19123269
- ulp-4: enables, IPI with dve-1 PMID:30642431
- mesp-1: enables, IPI with plk-1 PMID:26780296
- paa-1: enables, IPI with smg-5 PMID:12554664; IPI with rsa-1 PMID:23336080
- mup-4: enables, IPI with sta-2 PMID:25692704
- glh-3: enables, IPI with kgb-1 PMID:12435362; IPI with glh-1 PMID:12435362; IPI with csn-5 PMID:12435362; IPI with zyx-1 PMID:12435362
- kin-3: enables, IPI with kin-10 PMID:11731503; IPI with let-756 (occurs in nucleus) PMID:16672054; IPI with kin-10 PMID:19123269
- lim-7: enables, IPI with ceh-14 PMID:19123269; IPI with ceh-14 PMID:23791784; IPI with ceh-14 PMID:28676648
- atp-2: enables, IPI with daf-4 PMID:14992718; IPI with lov-1 PMID:15563610; IPI with lov-1 (occurs in cilium) PMID:15563610
- cdc-25.1: enables, IPI with lin-23 PMID:27871172
- nrde-3: enables, IPI with nrde-2 PMID:20543824
- air-2: enables, IPI with icp-1 PMID:14704431; IPI with bmk-1 PMID:15548597; IPI with icp-1 PMID:15916946; IPI with tlk-1 PMID:15916946; 2 more
- atx-3 (Ataxin-3 homolog): enables, IPI with cdc-48.2 PMID:14704431; IPI with cdc-48.2 PMID:19123269
- lrp-2: enables, IPI with dab-1 PMID:14630941
- sut-1: enables, IPI with unc-34 PMID:17576746
- mtss-1: enables, IPI with nmad-1 PMID:31283754
- daf-4: enables, IPI with scrm-1 PMID:14992718; IPI with atp-2 PMID:14992718
- rei-1: enables, IPI with slfl-5 PMID:14704431; IPI with slfl-5 PMID:19123269
- lin-10 (Protein lin-10): enables, IPI with lin-2 PMID:10615043; IPI with sorb-1 PMID:19447967; IPI with air-2 PMID:21110867; IPI with csc-1 PMID:21110867; 5 more
- glh-2: enables, IPI with kgb-1 PMID:12435362
- mpz-1: enables, IPI with eri-12 PMID:21110867; IPI with C39D10.7 PMID:21110867; IPI with R06F6.12 PMID:21110867
- B0261.7: enables, IPI with C36B1.11 PMID:19123269
- rnf-1: enables, IPI with rpl-36 PMID:14704431; IPI with utp-14 PMID:14704431; IPI with rpl-36 PMID:19123269; IPI with utp-14 PMID:19123269
- rpn-3: enables, IPI with dss-1 PMID:11559592; IPI with dss-1 PMID:14704431
- csn-4: enables, IPI with csn-2 PMID:12781129; IPI with cif-1 PMID:14704431; IPI with cif-1 PMID:19123269
- wve-1: enables, IPI with ddl-1 PMID:14704431; IPI with pbs-6 PMID:14704431; IPI with spr-5 PMID:14704431; IPI with ddl-1 PMID:19123269; 2 more
- atf-2: enables, IPI with ifbp-1 PMID:14704431; IPI with ces-2 PMID:14704431; IPI with ifbp-1 PMID:19123269; IPI with atf-8 PMID:23661758; 4 more
- pole-4: enables, IPI with pole-3 PMID:19123269; IPI with pole-3 PMID:23791784
- pms-2: enables, IPI with mlh-1 PMID:11778048; IPI with mlh-1 PMID:14704431
- cya-1: enables, IPI with mcm-6 PMID:19123269
- T14G8.2: enables, IPI with Y52E8A.2 PMID:19123269
- gpa-13: enables, IPI with nhr-114 PMID:18629017
- zer-1: enables, IPI with cul-2 PMID:17304241; IPI with cul-2 PMID:17609115
- sgt-1: enables, IPI with srlf-35 PMID:14704431; IPI with pqn-71 PMID:14704431; IPI with pqn-54 PMID:14704431; IPI with mtx-1 PMID:14704431; 19 more
- his-32: enables, IPI with hpl-2 PMID:23028351
- eri-12: enables, IPI with mpz-1 PMID:21110867
- cdk-4: enables, IPI with cyd-1 PMID:10518501
- dyb-1: enables, IPI with dys-1 PMID:10561496; IPI with dys-1 PMID:11895430; IPI with stn-1 PMID:14499607
- oma-2: enables, IPI with oma-1 PMID:25261697
- cysl-1: enables, IPI with egl-9 PMID:22405203
- rps-10: enables, IPI with pah-1 PMID:19123269
- akt-2: enables, IPI with daf-16 PMID:15068796; IPI with akt-1 PMID:15068796; IPI with sgk-1 PMID:15068796; IPI with daf-16 PMID:18358814
- sox-2: enables, IPI with wdr-5.1 PMID:25124442
- ife-1: enables, IPI with pgl-1 PMID:11641215; IPI with pgl-1 PMID:14704431
- csp-3: enables, IPI with ced-3 PMID:18776901
- efa-6: enables, IPI with tac-1 PMID:26339988; IPI with zyg-8 PMID:26339988
- unc-53: enables, IPI with UniProtKB:P62993 PMID:12091307; IPI with sem-5 PMID:12091307
- tns-1: enables, IPI with svh-2, pat-3 PMID:31109965
- siah-1: enables, IPI with bet-1 PMID:14704431
- fbxc-53: enables, IPI with sup-36 PMID:19123269
- rnp-4: enables, IPI with mag-1 PMID:14706697
- F11G11.4: enables, IPI with C24D10.2 PMID:19123269
- syx-4: enables, IPI with unc-43 PMID:14704431; IPI with unc-43 PMID:19123269
- fbxa-101: enables, IPI with skr-1 PMID:19123269; IPI with skr-2 PMID:19123269; IPI with skr-20 PMID:19123269
- lin-5: enables, IPI with gpr-1 PMID:12730122; IPI with aspm-1 PMID:19219036
- dnbp-1: enables, IPI with dyn-1 PMID:23549480
- sir-2.4: enables, IPI with gtbp-1 PMID:24013546
- his-45: enables, IPI with hpl-2 PMID:23028351
- mxl-1: enables, IPI with mdl-1 PMID:19632181; IPI with mdl-1 PMID:23791784; IPI with mdl-1 PMID:9764821
- atg-16.1: enables, IPI with atg-16.2 PMID:24185444; IPI with atg-5 PMID:24185444
- rme-6: enables, IPI with rab-5 PMID:15895077; IPI with apa-2 PMID:15895077
- ttr-52: enables, IPI with nrf-5 PMID:22727700
- gck-1: enables, IPI with ccm-3 PMID:25743393
- pqn-71: enables, IPI with sgt-1 PMID:14704431; IPI with sgt-1 PMID:14992718; IPI with sgt-1 PMID:19123269
- abl-1: enables, IPI with secs-1 PMID:19123269; IPI with abi-1 PMID:19402756; IPI with eps-8 PMID:19447967; IPI with vab-3 PMID:19447967; 17 more
- pal-1: enables, IPI with emb-30 PMID:14704431
- cif-1: enables, IPI with csn-4 PMID:14704431; IPI with csn-4 PMID:19123269
- elc-1: enables, IPI with elb-1 PMID:14704431; IPI with zyg-11 PMID:17304241; IPI with cul-2 PMID:17304241; IPI with fem-1 PMID:17609115; 3 more
- aha-1: enables, IPI with hif-1 PMID:11427734; IPI with cky-1 PMID:17628356; IPI with UniProtKB:G5EFA5 PMID:19123269; IPI with UniProtKB:G5EFA5 PMID:19632181; 4 more
- daf-3 (Smad protein daf-3): enables, IPI with daf-5 PMID:14992718; IPI with swsn-1 PMID:14992718; IPI with fath-1 PMID:14992718
- ufd-3: enables, IPI with cdc-48.1 PMID:20977550; IPI with cdc-48.2 PMID:20977550; IPI with cdc-48.1 PMID:25721663
- psr-1: enables, IPI with ced-5 PMID:14645848; IPI with ced-12 PMID:14645848; IPI with ced-5, ced-12 PMID:14645848; IPI with ced-2 PMID:25564762
- klc-2 (Kinesin light chain): enables, IPI with unc-16 PMID:14704431; IPI with unc-16 PMID:15563606; IPI with unc-33 PMID:16236031; IPI with unc-16 PMID:19123269; 1 more
- sand-1: enables, IPI with ccz-1 PMID:17203072; IPI with rabx-5 PMID:20434987
- syp-3 (Synaptonemal complex protein 3): enables, IPI with syp-1 PMID:21840865; IPI with syp-4 PMID:21840865
- rsa-2: enables, IPI with rsa-1 PMID:17218259; IPI with ebp-1 PMID:19123269
- nra-2: enables, IPI with nra-4 PMID:19609303
- atz-1: enables, IPI with meg-4 PMID:12445390; IPI with meg-4 PMID:19123269
- mps-1: enables, IPI with kvs-1 PMID:15799965
- unc-95: enables, IPI with magu-2 PMID:21110867; IPI with par-6 PMID:21110867
- ciao-1: enables, IPI with ciao-2B PMID:11731503; IPI with ciao-2B PMID:19123269
- mei-2: enables, IPI with mei-1 PMID:10809666; IPI with mei-1 PMID:14704431
- ama-1: enables, IPI with mdt-6 PMID:10611325; IPI with sig-7 PMID:27541139
- hcp-1: enables, IPI with cls-2, hcp-2 PMID:15854912
- pop-1: enables, IPI with wrm-1 PMID:10380924; IPI with bar-1 PMID:10952315; IPI with bar-1 PMID:11560894; IPI with unc-37 PMID:11742996; 18 more
- bath-42: enables, IPI with cul-3 PMID:13679922
- kca-1: enables, IPI with magu-2 PMID:21110867; IPI with magu-2 PMID:26780296
- egl-27: enables, IPI with wdr-5.1 PMID:25124442; IPI with mep-1 PMID:25567989
- ZK1053.4 (SET domain-containing protein): enables, IPI with sqst-1 PMID:23530068
- aakb-2: enables, IPI with aak-2 PMID:19123269
- R09H10.3: enables, IPI with eps-8 PMID:19123269; IPI with eps-8 PMID:23549480
- gcna-1: enables, IPI with top-2 PMID:31839538
- sli-1: enables, IPI with sorb-1 PMID:10615043; IPI with sorb-1 PMID:19447967; IPI with sorb-1 PMID:23549480
- ZK1240.1: enables, IPI with magu-1 PMID:19447967; IPI with magu-1 PMID:23549480
- ubxn-3: enables, IPI with npl-4.1, cdc-48.1, ufd-1 PMID:20977550; IPI with cdc-48.1 PMID:20977550; IPI with cdc-48.2 PMID:20977550; IPI with cdt-1 PMID:26842564
- ntl-3 (NOT2/NOT3/NOT5 C-terminal domain-containing protein;Not3 domain-containing protein): enables, IPI with ntl-2.1 PMID:19123269
- zipt-7.1: enables, IPI with spe-4 PMID:29879108
- trpp-5 (Trafficking protein particle complex subunit 5): enables, IPI with sedl-1 PMID:11731503; IPI with sedl-1 PMID:19123269
- mbk-2: enables, IPI with egg-3 (occurs in cytoplasm; occurs in cell cortex) PMID:17869113; IPI with egg-4 PMID:19879147; IPI with egg-3 PMID:19879147; IPI with egg-3 (occurs in cytoplasm; occurs in cell cortex) PMID:19879147; 2 more
- ZK1053.3: enables, IPI with unc-37 PMID:19123269
- hsf-1: enables, IPI with ddl-1 PMID:22265419
- C35E7.2: enables, IPI with eya-1 PMID:14704431; IPI with eya-1 PMID:19123269
- T25B6.4: enables, IPI with magu-2 PMID:19123269; IPI with magu-2 PMID:21110867
- R06F6.12: enables, IPI with mpz-1 PMID:21110867; IPI with pxf-1 PMID:21110867
- kin-29: enables, IPI with tax-6 PMID:17113567
- vps-39: enables, IPI with lgg-2 PMID:24374177
- csq-1: enables, IPI with unc-68 PMID:17405817
- F53G12.4: enables, IPI with slfl-5 PMID:14704431; IPI with slfl-5 PMID:19123269
- his-17: enables, IPI with hpl-2 PMID:23028351
- sams-3: enables, IPI with sams-1 PMID:19123269
- num-1: enables, IPI with pkc-3 (occurs in plasma membrane) PMID:11134024; IPI with pkc-3 (occurs in plasma membrane) PMID:11134025; IPI with itsn-1 PMID:23549480
- egg-3: enables, IPI with mbk-2 (occurs in cytoplasm; occurs in cell cortex) PMID:17869113; IPI with egg-4 PMID:19879147; IPI with mbk-2 (occurs in cytoplasm; occurs in cell cortex) PMID:19879147
- apr-1: enables, IPI with hmp-2 PMID:11560894; IPI with bar-1 PMID:11560894; IPI with pry-1 PMID:12023307; IPI with ced-2 PMID:20126385
- lrr-1: enables, IPI with cki-1 PMID:20978077; IPI with cul-2 PMID:20978077; IPI with elb-1, elc-1 PMID:20978077
- rsu-1: enables, IPI with unc-97 PMID:14704431; IPI with unc-97 PMID:19123269
- syf-1: enables, IPI with cyn-13 PMID:19123269
- tofu-1: enables, IPI with tofu-6 PMID:37758951; IPI with tofu-2 PMID:37758951
- sop-2: enables, IPI with sor-1 PMID:16501168; IPI with sor-1 (occurs in nuclear body) PMID:16501168
- F37C4.5: enables, IPI with scrm-8 PMID:14704431; IPI with sta-1 PMID:14704431; IPI with nmad-1 PMID:31283754
- atg-13 (Autophagy-related protein 13 homolog): enables, IPI with epg-9 PMID:22885670
- lgg-1: enables, IPI with atg-4.1 PMID:14704431; IPI with atg-4.1 PMID:19123269; IPI with sepa-1 PMID:19167332; IPI with ain-1 PMID:23619095; 1 more
- mdt-8: enables, IPI with rpb-5 PMID:41298378
- par-4: enables, IPI with strd-1 PMID:20110331
- swan-1: enables, IPI with egl-9 PMID:20865124
- him-18: enables, IPI with slx-1 PMID:22927825; IPI with slx-1 PMID:23874210
- ifet-1: enables, IPI with ife-3 PMID:19123269; IPI with mex-3 PMID:24131629; IPI with ife-3 PMID:31147388
- ubxn-4: enables, IPI with cdc-48.1 PMID:20977550; IPI with cdc-48.2 PMID:20977550
- emc-2: enables, IPI with UniProtKB:Q93568 PMID:14704431; IPI with UniProtKB:Q93568 PMID:19123269
- F17E9.5: enables, IPI with snx-1 PMID:14704431; IPI with snx-1 PMID:19123269
- jnk-1: enables, IPI with UniProtKB:P05412 PMID:10393177; IPI with unc-16 PMID:10393177; IPI with UniProtKB:P05412 PMID:11738026
- mel-26: enables, IPI with mei-1 PMID:13679922; IPI with cul-3 PMID:13679922; IPI with mei-1 PMID:14528312; IPI with mei-1 PMID:14704431; 18 more
- metl-13 (Methyltransferase domain-containing protein): enables, IPI with swsn-1 PMID:14704431; IPI with swsn-1 PMID:14992718; IPI with swsn-1 PMID:19123269
- him-14: enables, IPI with msh-5 PMID:10545458
- cnt-1: enables, IPI with rab-10 PMID:22869721
- smg-2: enables, IPI with smg-5 PMID:12554664; IPI with smg-3 PMID:17562857
- unc-104: enables, IPI with syd-2 PMID:19880746
- rpb-8: enables, IPI with cdd-2 PMID:14704431; IPI with cdd-2 PMID:19123269
- actl-1: enables, IPI with pik-1 PMID:14704431; IPI with pik-1 PMID:28099418; IPI with ilcr-2 PMID:28099418; IPI with ilcr-1 PMID:28099418
- nhr-20: enables, IPI with nhr-49 PMID:19123269; IPI with nhr-49 PMID:23791784
- dlat-1: enables, IPI with lit-1 PMID:26780296
- apc-11 (Anaphase-promoting complex subunit 11): enables, IPI with apc-2 PMID:14704431; IPI with apc-2 PMID:19123269
- npp-1 (Nucleoporin Nup54 alpha-helical domain-containing protein): enables, IPI with npp-11 PMID:16325795; IPI with npp-3 PMID:16325795; IPI with npp-13 PMID:16325795; IPI with npp-4 PMID:16325795
- him-10: enables, IPI with ndc-80 (occurs in Ndc80 complex) PMID:14522947; IPI with ndc-80 (occurs in Ndc80 complex) PMID:14704431; IPI with knl-1 PMID:15371340; IPI with ndc-80 (occurs in Ndc80 complex) PMID:17129783
- gex-3: enables, IPI with gex-2 PMID:11877381; IPI with gei-13 PMID:11922622; IPI with tmem-132 PMID:33726789
- rde-4: enables, IPI with T04C9.1 PMID:19447967; IPI with rde-1 PMID:22179787; IPI with T04C9.1 PMID:23549480
- rab-35: enables, IPI with rme-4 PMID:18354496
- cpna-1: enables, IPI with lim-9, unc-96 PMID:23283987; IPI with unc-89 PMID:23283987; IPI with pat-6 PMID:23283987
- unc-40: enables, IPI with madd-4 PMID:25122090; IPI with syd-1 PMID:25876065
- srp-6: enables, IPI with UniProtKB:P07711 PMID:17889653; IPI with UniProtKB:Q07009 PMID:17889653
- unc-84: enables, IPI with unc-83 PMID:11748140; IPI with unc-83 PMID:16481402
- cebp-2: enables, IPI with zip-9 PMID:23661758; IPI with zip-2 PMID:23661758; IPI with atf-2 PMID:23661758; IPI with atf-4 PMID:23661758; 10 more
- magu-4: enables, IPI with alp-1 PMID:14704431; IPI with alp-1 PMID:19123269; IPI with nud-2 PMID:19123269
- nfyc-1: enables, IPI with nfyb-1 PMID:17574230
- kbp-2: enables, IPI with knl-1 PMID:15371340
- hcf-1: enables, IPI with sir-2.1 PMID:21909281; IPI with par-5 PMID:21909281; IPI with ftt-2 PMID:21909281
- plk-1: enables, IPI with mex-5 PMID:18199581; IPI with mex-6 PMID:18199581; IPI with spd-2 PMID:21802300; IPI with spd-5 PMID:25977552; 1 more
- bicd-1: enables, IPI with egal-1 PMID:20005871; IPI with unc-83 PMID:20005871
- toe-2: enables, IPI with T04C9.1 PMID:19447967; IPI with T04C9.1 PMID:23549480
- lab-1: enables, IPI with gsp-2 PMID:22927794; IPI with gsp-1 PMID:22927794
- hsp-90: enables, IPI with daf-1 PMID:14992718; IPI with let-756 PMID:16672054; IPI with fkb-6 PMID:17610845; IPI with sti-1 PMID:19467242; 3 more
- ceh-20: enables, IPI with unc-62 PMID:19123269; IPI with unc-62 PMID:19643105; IPI with unc-62 PMID:23791784
- dpy-27: enables, IPI with mix-1 PMID:11914278; IPI with mix-1 PMID:19119011

GO term: protein binding
Binding to a protein.
Identifier: GO:0005515
Synonyms: protein amino acid binding
Parent terms: is a binding
Child terms with annotated genes: SNARE binding (50); G-protein alpha-subunit binding (8); p53 binding (4); dystroglycan binding (1); signaling receptor binding (166); calmodulin binding (36); lamin binding (3); beta-catenin binding (13); cytoskeletal protein binding (256); transcription factor binding (99); Wnt-protein binding (7); growth factor binding (1); enzyme binding (351); protein domain specific binding (50); cytokine binding (3); clathrin binding (13); cyclin binding (3); heat shock protein binding (34); translation initiation factor binding (8); G-protein beta-subunit binding (2); ubiquitin-like protein binding (28); GTPase activating protein binding (11); histone binding (35); identical protein binding (111); laminin binding (2); proteoglycan binding (3); phosphatidylinositol 3-kinase binding (1); transmembrane transporter binding (4); alpha-catenin binding (4); gamma-catenin binding (1); dynein light chain binding (3); dynein heavy chain binding (6); dynein intermediate chain binding (14); SMAD binding (10); protein dimerization activity (183); cell adhesion molecule binding (33); protein kinase A binding (6); protein-folding chaperone binding (33); phosphoprotein binding (5); misfolded protein binding (6); dynein light intermediate chain binding (6); translation elongation factor binding (1); proline-rich region binding (1); delta-catenin binding (1); 14-3-3 protein binding (2); hedgehog family protein binding (2); scaffold protein binding (3); cullin family protein binding (24); FBXO family protein binding (1); modification-dependent protein binding (20)
